# regulation of lipid transport (GO:0032368)

Organism: Drosophila melanogaster
Source: FlyEnrichr library GO Biological Process GeneRIF
Set type: genes linked to the term through PubMed papers that mention both

Genes (13):
192347, Atg6, BicD, Chc, dsb, kni, Marf, Mitf, Pi3K59F, schlank, Uvrag, Vps16A, vvl
